microRNA set: RNA uridylyltransferase activity (GO:0050265)
Species: Homo sapiens
Database: miEAA, GO Annotations indirect mature

microRNAs (27):
hsa-let-7b-5p, hsa-let-7c-5p, hsa-miR-129-2-3p, hsa-miR-1301-3p, hsa-miR-17-5p, hsa-miR-183-5p, hsa-miR-18a-3p, hsa-miR-18a-5p, hsa-miR-193a-3p, hsa-miR-193b-3p, hsa-miR-196a-5p, hsa-miR-203a-3p, hsa-miR-216b-5p, hsa-miR-26a-5p, hsa-miR-3201, hsa-miR-324-5p, hsa-miR-331-3p, hsa-miR-335-5p, hsa-miR-342-3p, hsa-miR-4791, hsa-miR-484, hsa-miR-503-5p, hsa-miR-615-3p, hsa-miR-629-5p, hsa-miR-92a-3p,
hsa-miR-93-3p, hsa-miR-93-5p
